# lysosome organization

Organism: Homo sapiens
Source: Harmonizome dataset GO Biological Process Annotations 2025
Set type: biological process
Association: gene-biological process associations from curated gene annotations
Measurement: association by literature curation

A process that is carried out at the cellular level which results in the assembly, arrangement of constituent parts, or disassembly of a lysosome. A lysosome is a cytoplasmic, membrane-bounded organelle that is found in most animal cells and that contains a variety of hydrolases. (Gene Ontology, GO_0007040)

Genes (45):
- ABCA1 (ATP binding cassette subfamily A member 1)
- ACD (ACD shelterin complex subunit and telomerase recruitment factor)
- ACP2 (acid phosphatase 2, lysosomal)
- AKTIP (AKT interacting protein)
- ANKRD44 (ankyrin repeat domain 44)
- ATP10B (ATPase phospholipid transporting 10B (putative))
- CLN3 (CLN3 lysosomal/endosomal transmembrane protein, battenin)
- CLN5 (CLN5 lysosomal BMP synthase)
- CLN6 (CLN6 transmembrane ER protein)
- CLVS1 (clavesin 1)
- CLVS2 (clavesin 2)
- CORO1A (coronin 1A)
- FHIP1B (FHF complex subunit HOOK interacting protein 1B)
- GAA (alpha glucosidase)
- GBA1 (glucosylceramidase beta 1)
- GNPTAB (N-acetylglucosamine-1-phosphate transferase subunits alpha and beta)
- GRN (granulin precursor)
- HOOK1 (hook microtubule tethering protein 1)
- HOOK2 (hook microtubule tethering protein 2)
- HOOK3 (hook microtubule tethering protein 3)
- HPS1 (HPS1 biogenesis of lysosomal organelles complex 3 subunit 1)
- HPS4 (HPS4 biogenesis of lysosomal organelles complex 3 subunit 2)
- LAMTOR1 (late endosomal/lysosomal adaptor, MAPK and MTOR activator 1)
- LRRK2 (leucine rich repeat kinase 2)
- LYSET (lysosomal enzyme trafficking factor)
- MBTPS1 (membrane bound transcription factor peptidase, site 1)
- MFSD8 (major facilitator superfamily domain containing 8)
- MYO7A (myosin VIIA)
- NAGPA (N-acetylglucosamine-1-phosphodiester alpha-N-acetylglucosaminidase)
- PI4KB (phosphatidylinositol 4-kinase beta)
- RAB14 (RAB14, member RAS oncogene family)
- SNAPIN (SNAP associated protein)
- SPG11 (SPG11 vesicle trafficking associated, spatacsin)
- SRPX (sushi repeat containing protein X-linked)
- TASL (TLR adaptor interacting with endolysosomal SLC15A4)
- TFE3 (transcription factor binding to IGHM enhancer 3)
- TFEB (transcription factor EB)
- TMEM106B (transmembrane protein 106B)
- TMEM165 (transmembrane protein 165)
- TMEM175 (transmembrane protein 175)
- TPCN2 (two pore segment channel 2)
- VPS18 (VPS18 core subunit of CORVET and HOPS complexes)
- VPS33A (VPS33A core subunit of CORVET and HOPS complexes)
- ZFYVE26 (zinc finger FYVE-type containing 26)
- ZKSCAN3 (zinc finger with KRAB and SCAN domains 3)

Link: http://amigo.geneontology.org/amigo/term/GO:0007040
